Organism: Mus musculus
Source: Alliance of Genome Resources disease annotations
Evidence codes: IEA electronic annotation

Associated genes (1):
- Foxc1 (forkhead box C1): implicated via orthology, IEA based on FOXC1 (Hsa)

Disease: anterior segment dysgenesis 3
An anterior segment dysgenesis that has material basis in heterozygous mutation in the FOXC1 gene on chromosome 6p25.
Identifier: DOID:0080608
Synonyms: ASGD3; FOXC1-RELATED ANTERIOR SEGMENT DYSGENESIS; glaucoma iridogoniodysplasia, familial; IGDA; IRID 1; IRID1
Parent terms: is a autosomal dominant disease; is a anterior segment dysgenesis; is a glaucoma
